# Abnormal mitochondria in muscle tissue

Organism: Homo sapiens
Source: DisGeNET, all sources
Class: Anatomical Abnormality

Score 0.1 to 0.3 (39):
MT-ND1, MT-ND2, MT-ND3, MT-TL1, MT-TL2, MT-TN, MT-TS1, MYH7, NDUFA1, NDUFA6, NDUFB3, NDUFB9, NDUFB10, NDUFS1, NDUFS2, NDUFS3, NDUFV1, NDUFS4, NDUFS6, NDUFS8, NDUFV2, SDHA, SDHD, AFG3L2, NDUFAF3,
NDUFAF4, NDUFAF1, TIMMDC1, NDUFB11, FOXRED1, TMEM126B, TWNK, NDUFAF5, NUBPL, NDUFAF2, NDUFA11, HGSNAT, NDUFS7, SDHAF1

UMLS: C4021546
